Pyruvate carboxylase deficiency, severe neonatal type
Homo sapiens, Orphanet rare diseases and associated genes

Severe neonatal pyruvate carboxylase (PC) deficiency (Type B) is a rare, extremely severe form of PC deficiency characterized by severe, early-onset metabolic acidosis, and a generally fatal outcome in early infancy.

Identifier: ORPHA:353314
Parent terms: is a Pyruvate carboxylase deficiency; is a Neurometabolic disease

Associated genes (1):
- PC (pyruvate carboxylase): disease-causing germline mutation(s), PMID:20301764
